# dilated renal glomerular capsule

Organism: Mus musculus (genes given as human orthologs)
Source: Harmonizome dataset MPO Gene-Phenotype Associations
Set type: phenotype
Association: gene-phenotype associations from phenotyping studies of knockout mice
Measurement: association by various assays depending on phenotype

stretched or widened aperture of the expanded beginning of a nephron that contains the glomerulus (Mammalian Phenotype Ontology, MP_0003670)

Genes (11):
NPHP3, RET, PTGIS, UMOD, NPHS1, NOS3, ACE, FAS, BMP7, MKS1, APRT

Link: http://www.informatics.jax.org/searches/Phat.cgi?id=MP:0003670
